GO term: vacuole
Species: Mus musculus
Database: Gene Ontology annotations
Description: A closed structure, found only in eukaryotic cells, that is completely surrounded by unit membrane and contains liquid material. Cells contain one or several vacuoles, that may have different functions from each other. Vacuoles have a diverse array of functions. They can act as a storage organelle for nutrients or waste products, as a degradative compartment, as a cost-effective way of increasing cell size, and as a homeostatic regulator controlling both turgor pressure and pH of the cytosol.
Identifier: GO:0005773
Parent terms: is a intracellular membrane-bounded organelle; part of cytoplasm
Child terms with annotated genes: storage vacuole (4); lytic vacuole (642); vacuolar membrane (416); vacuolar lumen (39); autophagosome (120); acrosomal matrix (5)
Aspect: cellular component
Further genes annotated only to more specific terms: 726
Evidence codes: IBA biological aspect of ancestor; IDA direct assay; IEA electronic annotation; IMP mutant phenotype; ISO sequence orthology

Genes annotated directly (8):
- Naglu (alpha-N-acetylglucosaminidase (Sanfilippo disease IIIB)): is active in, IMP PMID:26147524; IBA
- Rab29 (RAB29, member RAS oncogene family): located in, ISO
- Cit (citron): located in, IDA PMID:17488780
- Ttc3 (tetratricopeptide repeat domain 3): located in, IDA PMID:17488780
- Cd74 (CD74 antigen (invariant polypeptide of major histocompatibility complex, class II antigen-associated)): located in, IEA; ISO
- Mst1 (macrophage stimulating 1 (hepatocyte growth factor-like)): located in, IDA PMID:25049204
- Mst1r (macrophage stimulating 1 receptor (c-met-related tyrosine kinase)): located in, IDA PMID:25049204
- Slc11a2 (solute carrier family 11 (proton-coupled divalent metal ion transporters), member 2): located in, IEA; ISO

Genes annotated directly: is active in, IBA (17):
4930486L24Rik, BC051665, Cts7, Cts8, Ctsf, Ctsh, Ctsj, Ctsk, Ctsl, Ctsm, Ctso, Ctsr, Ctss, Ctsw, Ctsz, Ggh, Tinagl1

Genes annotated directly: located in, IEA (4):
- Atp6v1a (ATPase, H+ transporting, lysosomal V1 subunit A)
- Mfsd8 (major facilitator superfamily domain containing 8)
- Rb1cc1 (RB1-inducible coiled-coil 1)
- Vma22 (vacuolar ATPase assembly factor VMA22)
